# tRNA (adenine) methyltransferase activity

Organism: Xenopus tropicalis
Source: Gene Ontology annotations
Aspect: molecular function
Evidence codes: IEA electronic annotation

Catalysis of the reaction: S-adenosyl-L-methionine + tRNA = S-adenosyl-L-homocysteine + tRNA containing methyladenine.

Genes annotated directly (1):
- trmt61b (tRNA methyltransferase 61B): enables, IEA

Further genes annotated to more specific terms (3):
trmo, trmt10c, trmt61a

Identifier: GO:0016426
Parent terms: is a tRNA methyltransferase activity; is a S-adenosylmethionine-dependent methyltransferase activity
Child terms with annotated genes: tRNA (L-threonylcarbamoyladenosine(37)-C2) methyltransferase activity (1); tRNA (adenine(9)-N1)-methyltransferase activity (1); tRNA (adenine(58)-N1)-methyltransferase activity (2)
